heme transmembrane transporter activity
Arabidopsis thaliana, Gene Ontology annotations

Enables the transfer of heme from one side of a membrane to the other.

Identifier: GO:0015232
Synonyms: haem transporter activity
Parent terms: is a transmembrane transporter activity
Child terms with annotated genes: ABC-type heme transporter activity (1)
Aspect: molecular function
Evidence codes: IEA electronic annotation; ISS sequence or structural similarity

Genes annotated directly (1):
- ccb206: enables, IEA; ISS PMID:9799366

Genes annotated directly: enables, IEA (6):
ABCI4 ABCI5 AT2G07768 AT2G07783 ccmFN1 CCMFN2

Further genes annotated to more specific terms (1):
- ABCI1 (non-intrinsic ABC protein 10)
